# positive regulation of proline import across plasma membrane

Organism: Escherichia coli K-12
Source: Gene Ontology annotations
Aspect: biological process
Evidence codes: IMP mutant phenotype

Any process that activates or increases the frequency, rate or extent of proline import into cell.

Genes annotated directly (1):
- proQ (RNA chaperone ProQ): involved in, IMP PMID:15476391

Identifier: GO:1902836
Synonyms: positive regulation of proline import into cell; up regulation of proline import into cell; up-regulation of proline import into cell; upregulation of proline import into cell
Parent terms: is a positive regulation of organic acid transport; is a positive regulation of transmembrane transport; is a positive regulation of amino acid transport; is a regulation of proline import across plasma membrane
Regulates: positively regulates proline import across plasma membrane
